Set: PMC3774138 F1
Species: Homo sapiens
Database: Enrichr library PFOCR Pathways 2023
Study: PMC3774138
Set type: genes read from a pathway figure of a published paper
Resource: https://pfocr.wikipathways.org/

Genes (12):
- RHEB (Ras homolog, mTORC1 binding)
- MTOR (mechanistic target of rapamycin kinase)
- EEF2K (eukaryotic elongation factor 2 kinase)
- RICTOR (RPTOR independent companion of MTOR complex 2)
- MAP4K3 (mitogen-activated protein kinase kinase kinase kinase 3)
- PDK1 (pyruvate dehydrogenase kinase 1)
- IRS1 (insulin receptor substrate 1)
- PTEN (phosphatase and tensin homolog)
- PDCD4 (programmed cell death 4)
- TSC1 (TSC complex subunit 1)
- TSC2 (TSC complex subunit 2)
- BAD (BCL2 associated agonist of cell death)
